ZNF567 (zinc finger protein 567)
Homo sapiens, ChEA3 tissue library, lymphatic

Content: genes co-expressed with the factor in samples of this tissue

Co-expressed genes (300):
CTC-479C5.12, SPINK9, RP13-93L13.2, FAM221A, NME6, LRRC69, RP11-809N15.3, GPR82, TMEM68, AC016712.1, ZNF570, WDR83, CHST5, RP11-270M14.1, RP11-468E2.4, RP11-286N22.8, ZKSCAN3, ZBTB3, RPS6P20, RP11-2J18.1, CFAP97D1, ZNF660, FRRS1L, SYT5, ARL17B,
TSLIG1, MTND4P30, ACTG1P9, ARHGAP42P4, RP11-449H3.3, CMB9-22P13.1, RP11-229P13.2, ORC6, BSND, ACBD7, C2orf68, RAD51C, RBM41, FSAF1, LRAT, ZNF234, ZNF674, AC073065.3, RP11-346I3.2, COPS7B, LRRFIP1P1, RP11-49K24.6, HMGB1P39, ZNG1C, DLEC1,
TASL, PLA2G2C, MIER1, MTND2P12, RBM22P2, PCDHA9, RP11-542E6.3, CRIPT, RNASEK-C17orf49, RP11-339B9.1, TBCCD1, TCF23, HMGN2P4, PCDHB1, RP11-365F18.3, ZNF527, C12orf43, FBXO48, RP11-290L7.5, NEMF, MS4A10, AL354828.1, AC010886.2, LIN28A, UQCRHL,
NICN1, BCDIN3D, CCDC122, GPALPP1, TTC19, APOOL, RP3-499B10.3, RP11-111M22.2, RP11-153I24.5, FAM133DP, NEUROD1, CNNM2, TRAF3IP2, TRIM72, PPP5D1P, ATG10, HMGB1P5, RP11-310N16.1, RP11-208P4.1, COL28A1, RP11-486A14.1, TERB1, AL928654.7, AIPL1, ING3,
ZNF790, SCLT1, ANKRD44, RP11-124D2.7, SCAPER, GUSBP5, P2RX5-TAX1BP3, HMGB1P8, ZNF100, AC110926.4, DNAJC17, AC007906.1, PHACTR1, RP11-382D8.5, DEGS2, CFAP107, ZNF283, PMCHL1, FRG1BP, AP000568.2, GMEB1, UPF2, AC012454.4, CDC40, IAPP,
ACTBP2, NSUN3, ARID4A, GPR85, PLEKHA3, TCEA1P2, CD300LD, AC008850.3, TRIM34, MTFMT, PAAF1, LIPT1, LRRC57, ARID4B, ZNF738, MRPS17P1, MRPL48, MGC2752, NKAP, OCIAD2, RIPPLY3, OPHN1, DCLRE1C, GPR18, FBXO36,
RPL21P75, CHURC1, MAGOHB, MTATP6P14, SLC52A1, TSSC2, AC005795.1, C2orf81, MITD1, TMEM266, B3GNT6, PCDHGA10, CTR9, GFRAL, ZNF793, MOGAT3, HYPK, RP11-566K19.12, VTI1A, FGF23, ZNF714, RSPH9, OR7E94P, RIOK3P1, RP11-503N18.5,
SLC24A2, COX19, RP1-34L19.1, HEPACAM, ISCA2, CREG2, MTF2, SVOP, AC141586.5, SRRM4, CHURC1-FNTB, TCEANC, RP11-209M4.1, DOCK8-AS1, CNOT2, LSM6, POU5F1B, RHBG, IAH1, SLIRP-OT1, RP11-362F19.2, CDHR4, RP5-859M6.1, HSPE1P10, LDHBP1,
TMEM156, DOC2A, PIN4, RPL36A-HNRNPH2, ECD, RPL21P40, MPLKIP, OPRD1, KCNJ3, ZFP14, RP11-777B9.4, ZNF556, LMOD3, SP110, TMCO5B, AC009502.1, ERICH1, IARS2P1, HMGB1P21, RP1-102G20.2, ENSAP1, ZNF121, PPM1N, SLC3A1, LRRC2,
ZNF136, LENG1, TRNAU1AP, RPL21P135, RPS3AP35, RP11-7F17.1, ELP4, RP11-16E23.4, PCMTD1P2, AFG2A, ZNF568, SAG, ZNF90P2, C2orf80, SBNO1, AC074019.2, CACNG8, ABCB9, HAP1, SLCO1A2, RP11-147K6.2, TCEANC2, ARL14EP, ASB8, PRR13P5,
XXBAC-BCX105G6.12, RP11-113I24.1, ZNF554, KCNA7, DDX50P1, RP11-265D20.1, ANKRD19P, ZNF430, RP11-804M7.1, MRPL2P1, HNRNPA1P46, CENPC, ATP1B4, KIN, ACTR3C, DDTL, ZNF557, MRPS18C, UBBP3, RP1-228H13.1, DDX46, ZNF716, CTD-2179L22.1, RPL13AP6, HLA-DRB6,
ZNF791, NSL1, GPM6A, SLC35E3, RPL39L, VPS35P1, TMEM78, HMGB1P12, EEF1GP3, LYRM7, AC092638.2, KRABD5, RP11-157G21.2, CRB1, ZNF90, MED15P9, MYADML, GOLGA6L1, NOS1, DNAJB5P1, RP5-837J1.1, RP11-44M6.3, UBE2HP1, PTMAP5, MOG
